Organism: Homo sapiens
Source: Enrichr library DisGeNET
Set type: genes associated with a disease
Resource: https://www.disgenet.org

Genes (12):
- ATXN1 (ataxin 1)
- ATXN10 (ataxin 10)
- COQ2 (coenzyme Q2, polyprenyltransferase)
- CP (ceruloplasmin)
- DAB1 (DAB adaptor protein 1)
- ITPR1 (inositol 1,4,5-trisphosphate receptor type 1)
- PAX6 (paired box 6)
- PLP1 (proteolipid protein 1)
- PNPLA6 (patatin like domain 6, lysophospholipase)
- SACS (sacsin molecular chaperone)
- TMEM240 (transmembrane protein 240)
- TPP1 (tripeptidyl peptidase 1)

Gene list: Explosive speech
